# dendritic spine organization (GO:0097061)

Organism: Homo sapiens
Source: miEAA, GO Annotations indirect mature

microRNAs (84):
hsa-miR-4738-3p hsa-miR-548ah-3p hsa-miR-1282 hsa-miR-4682 hsa-miR-92a-3p hsa-miR-890 hsa-miR-516a-5p hsa-miR-324-5p hsa-miR-192-5p hsa-miR-2117 hsa-miR-7156-5p hsa-miR-153-3p hsa-miR-4776-3p hsa-miR-548bb-3p hsa-miR-3978 hsa-miR-3064-3p hsa-miR-4320 hsa-miR-367-3p hsa-miR-4507 hsa-miR-448 hsa-miR-320b hsa-miR-6776-3p hsa-miR-335-5p hsa-miR-6839-3p hsa-miR-4433b-3p
hsa-miR-26a-5p hsa-miR-548j-3p hsa-miR-4422 hsa-miR-6867-5p hsa-miR-642a-5p hsa-miR-320a-3p hsa-miR-30b-5p hsa-miR-4465 hsa-miR-1237-3p hsa-miR-5088-3p hsa-miR-4693-3p hsa-miR-296-3p hsa-miR-548d-3p hsa-miR-25-3p hsa-miR-124-5p hsa-miR-95-5p hsa-miR-8077 hsa-miR-31-5p hsa-miR-32-5p hsa-miR-6740-5p hsa-miR-92b-3p hsa-miR-548aa hsa-miR-624-5p hsa-miR-3940-5p hsa-miR-548x-3p
hsa-miR-548ap-3p hsa-miR-5004-3p hsa-miR-6513-3p hsa-miR-2467-3p hsa-miR-6835-3p hsa-miR-3182 hsa-miR-2681-5p hsa-miR-548ac hsa-miR-548ae-3p hsa-miR-4261 hsa-miR-548av-3p hsa-miR-30c-5p hsa-miR-4712-3p hsa-miR-320c hsa-miR-4273 hsa-miR-1297 hsa-miR-642b-5p hsa-miR-615-3p hsa-miR-338-5p hsa-miR-4255 hsa-miR-215-5p hsa-miR-1911-5p hsa-miR-548z hsa-miR-548aj-3p hsa-miR-4715-3p
hsa-miR-548aq-3p hsa-miR-3616-3p hsa-miR-548am-3p hsa-miR-548h-3p hsa-miR-363-3p hsa-miR-548t-3p hsa-miR-26b-5p hsa-miR-320d hsa-miR-4429
